Disease: congenital nonspherocytic hemolytic anemia 5
Species: Danio rerio
Database: Alliance of Genome Resources disease annotations
Description: A congenital nonspherocytic hemolytic anemia that has material basis in homozygous or compound heterozygous mutation in the HK1 gene, which encodes a form of hexokinase, on chromosome 10q22.
Identifier: DOID:0051006
Synonyms: CNSHA5; HEMOLYTIC ANEMIA DUE TO HEXOKINASE DEFICIENCY; Hexokinase Deficiency Hemolytic Anemia; Nonspherocytic Hemolytic Anemia, due to Hexokinase Deficiency
Parent terms: is a autosomal recessive disease; is a congenital nonspherocytic hemolytic anemia; is a inherited metabolic disorder
Evidence codes: IEA electronic annotation

Associated genes (1):
- hk1 (hexokinase 1): implicated via orthology, IEA based on HK1 (Hsa)
